Pathway: Tripelennamine H1-Antihistamine Action
Species: Mus musculus
Database: SMPDB, Enrichment Map gene sets
Identifier: SMP0057587
Note: members projected from human orthologs

Genes (8):
Gnaq, Gng2, Plcb1, Hrh1, Prkcb, Itpr1, Nfkb1, Gnb1
